protein C inhibitor-plasma kallikrein complex
Bos taurus, Gene Ontology annotations

A heterodimeric protein complex that contains protein C inhibitor (SERPINA5) and plasma kallikrein (KLK1B); formation of the complex inhibits the serine protease activity of plasma kallikrein.

Identifier: GO:0036030
Synonyms: PCI-plasma kallikrein complex; plasma serine protease inhibitor-plasma kallikrein complex; protein C inhibitor-KLKB1 complex; serpin A5-plasma kallikrein complex; SERPINA5-plasma kallikrein complex
Parent terms: is a serine protease inhibitor complex
Aspect: cellular component
Evidence codes: ISS sequence or structural similarity

Genes annotated directly (1):
- SERPINA5 (serpin family A member 5): part of, ISS
